# Aqueous Humor Disorders

Organism: Homo sapiens
Source: DisGeNET, all sources
Class: Disease or Syndrome

Score below 0.1, mostly text-mined (84):
TGFB2, IFNG, IL6, CCL2, VEGFA, CXCL8, IL10, TNF, BDNF, SELP, MMP2, CP, CCN2, IL17A, CXCL10, MYD88, MYOC, PLA2G4A, SELE, TGFB1, GDF15, MMRN1, PLB1, ACTB, ADRB2,
AHSG, ATF4, CD14, CD28, CD80, CD40, CHI3L1, CLU, CNTF, CSF2, CTNNB1, EDN1, FBN1, FGF2, FGF13, GJA1, XCR1, NR3C1, HSPA5, ICAM1, IFNA1, IFNA13, IL1A, IL7R, IL15,
LOX, LOXL1, MAP6, CXCL9, MMP9, ENPP2, MAPK3, PRL, PTX3, RPS19, CXCL6, CXCL5, CXCL12, SFRP1, SPP1, TGFB1I1, TGFB3, TGM2, TYR, CXCR4, CDR3, ROCK2, ANGPTL7, SMG1, B3GAT1,
FOXP3, BEST2, HAMP, PKDCC, MIR143, MIR182, MIR211, MIR660, C20orf181

UMLS: C0595936
